Organism: Homo sapiens
Source: Harmonizome dataset PFOCR Pathway Figure Associations 2024
Set type: pathway
Association: protein-pathway associations extracted from figures in published literature
Measurement: association by literature curation

Genes (38):
- AKT3 (AKT serine/threonine kinase 3)
- APC (APC regulator of Wnt signaling pathway)
- ATF3 (activating transcription factor 3)
- ATF4 (activating transcription factor 4)
- CDX4 (caudal type homeobox 4)
- CREBBP (CREB binding lysine acetyltransferase)
- CTNNB1 (catenin beta 1)
- DUSP6 (dual specificity phosphatase 6)
- EDNRB (endothelin receptor type B)
- ELK3 (ETS transcription factor ELK3)
- EOMES (eomesodermin)
- FGF18 (fibroblast growth factor 18)
- FGF3 (fibroblast growth factor 3)
- FGF4 (fibroblast growth factor 4)
- FRS2 (fibroblast growth factor receptor substrate 2)
- FZD10 (frizzled class receptor 10)
- FZD4 (frizzled class receptor 4)
- FZD7 (frizzled class receptor 7)
- FZD8 (frizzled class receptor 8)
- GPC4 (glypican 4)
- GRB2 (growth factor receptor bound protein 2)
- HDAC8 (histone deacetylase 8)
- NOTUM (notum, palmitoleoyl-protein carboxylesterase)
- PDGFRA (platelet derived growth factor receptor alpha)
- POU3F1 (POU class 3 homeobox 1)
- RHOA (ras homolog family member A)
- SFRP2 (secreted frizzled related protein 2)
- SNAI2 (snail family transcriptional repressor 2)
- SNW1 (SNW domain containing 1)
- SPRED2 (sprouty related EVH1 domain containing 2)
- SPRY1 (sprouty RTK signaling antagonist 1)
- SPRY2 (sprouty RTK signaling antagonist 2)
- SPRY3 (sprouty RTK signaling antagonist 3)
- TBX4 (T-box transcription factor 4)
- TBX6 (T-box transcription factor 6)
- WNT3 (Wnt family member 3)
- XBP1 (X-box binding protein 1)
- ZIC3 (Zic family zinc finger 3)

Set: PMC3071786__F6
Changes in mRNA levels among various signalling pathway members following inhibition of FGFR activity (Pathway Figure Optical Character Recognition, )
Study: PMC3071786
Link: https://pfocr.wikipathways.org/figures/PMC3071786__F6.html
